# Familial advanced sleep-phase syndrome

Organism: Homo sapiens
Source: Orphanet rare diseases and associated genes

A rare genetic neurological disorder characterized by very early sleep onset and offset. Plasma melatonin levels and body core temperature rhythms are also phase-advanced. The sleep-wake cycle is generally shortened. Additional reported features include migraine with or without aura and seasonal affective disorder.

Associated genes (3):
- CSNK1D (casein kinase 1 delta): disease-causing germline mutation(s), PMID:15800623
- PER3 (period circadian regulator 3): disease-causing germline mutation(s), PMID:26903630
- PER2 (period circadian regulator 2): disease-causing germline mutation(s), PMID:11232563

Identifier: ORPHA:164736
Parent terms: is a Rare genetic neurological disorder; is a Rare sleep disorder
